microRNA set: UGUGACU
Species: Gallus gallus
Database: miEAA, miRBase Seed family mature

microRNAs (1):
gga-miR-1574-5p
